Rela (Rela proto-oncogene, NFKB subunit) (part 4 of 7)
Mus musculus, UniBind robust binding sites

Method: ChIP-seq peaks with a well-placed motif match, within 1000 bases of a transcription start site; from most of the collection's experiments

Genes with a site, most supported first, continued:
Rpap2, Ccdc121rt3, Sart3, Selplg, Sirt4, ENSMUSG00000090728, Rasal1, Gm15749, Trafd1, Atxn2, Cdk2ap1, Gm5050, Zfand2a, Fbxl18, Lnx2, Slc25a13, ENSMUSG00000098567, ENSMUSG00000098874, Fam3c, Dennd11, Gm25283, Npy, ENSMUSG00000098538, Chn2, Eif2ak3,
Sh2d6, Frmd4b, Ogg1, Gm15492, Tmcc1, Slc6a12, Mgst1, Tuba3b, Tsen34, Mboat7, ENSMUSG00000082093, Hspbp1, Zfp579, Ube2m, Polr1g, Gm16184, Zfp14, ENSMUSG00000099536, Cebpa, Gm45091, Klk1b7-ps, Rpl13a, Snrnp70, Ftl1, ENSMUSG00000110350,
Selenos, Gm45081, Lins1, Prc1, Gm45845, Tmem126a, Gm44907, Fam168a, Arhgef17, ENSMUSG00000093388, Or52k2, Taf10, Cyp2r1, Ubfd1, Ears2, Rabep2, Zfp747l1, Gm44672, Ate1, Tacc2, Taldo1, Ppfia1, Pex11g, Retn, Shcbp1,
ENSMUSG00000085573, Htra4, Ufsp2, Cfap96, Slc25a4, Galnt7, Klhl2, Zfp964, Inpp4b, Bbs2, Dpep2, Maf, Piezo1, Zfp276, Nup133, Gm45890, Sprtn, Gm10717, Ccdc82, Gm47154, Cep295, Cdc37, Fli1, Pus3, Il10ra,
Etfa, Neo1, Pkm, Gm10642, Pgm3, Slc25a36, Nudt16, Celsr3, Osbpl10, Ccdc22, Gm36995, Ftsj1, Jade3, Fmr1, ENSMUSG00000098736, Eola1, Prkx, Ercc6l, Cops5, Terf1, Gm28151, Clk1, Bmpr2, Xrcc5, Farsb,
Serpinb10, Gm26979, Rgs2, Shcbp1l, ENSMUSG00000103400, Adamts4, Ifi203, Fh1, Adss2, H3f3a, H3f3aos, Zbtb2, Rmnd1, Enpp1, Calhm5, Gm47485, Mfsd4b2, Hace1, Gm48053, Ranbp2, Slc29a3, Unc5b, Nrbf2, Pdxk, ENSMUSG00000112246,
Cnpy2, Tbc1d10a, Ppp3r1, Npm1, Zfp354b, Gm2a, Larp1, Mief2, Map2k3os, Trpv2, Gm27194, Slc25a35, Gabarap, Gm12319, Adap2, Ccl7, ENSMUSG00000095969, Supt4a, Gm11541, Psmb3, Plxdc1, Mien1, Gm12352, Fam187a, Kif18b,
Hexim2, Abca6, Mif4gd, ENSMUSG00000086929, Adi1, Trappc12, Mis18bp1, Vcpkmt, Prkch, Mthfd1, Gm47525, Zfyve26, Tmed10, Gm47819, Ift43, Evl, Zfp839, Rcor1, Vps41, Fars2, Lyrm4, Gm25394, Tmed9, Fbxl21, ENSMUSG00000110393,
Cenph, Slc38a9, Dnajc9, Txndc16, Gpr137c, Psmc6, Gm16617, Dhrs1, Nop9, Cbln3, Khnyn, Pspc1, Pinx1, Xpo7, Mtmr12, Mir7212, Laptm4b, Rpl30, ENSMUSG00000115685, ENSMUSG00000101167, Tmem71, Dgat1, Foxred2, 4930483J18Rik, 8430426J06Rik,
Aco2, Phf5a, 5031439G07Rik, Cdpf1, Sco2, C230037L18Rik, Kcnh3, Gm15835, Nudt16l1, Gm16861, ENSMUSG00000087168, Txnrd2, Abcf3, Gm15760, Pigx, Cep19, Fyttd1, Snx4, Ndufb4, Cd200r1, Gm9584, Mas1, Lemd2, Mapk13, Gm36199,
Pknox1, Gm50335, Zbtb12, Mea1, Gm49938, Gm49944, ENSMUSG00000117573, Ss18, Sil1, Gm50149, Gm50199, Gm29994, Hdac3, Rell2, Hsd17b4, Pmaip1, Cidea, B430212C06Rik, Gm23301, Gm50211, Cpt1a, Ccs, Ccdc87, Zfta, Fen1,
Tmem258, Mpeg1, Mamdc2, Myof, Gsto1, Pdcd4, Surf4, Stkld1, Gfi1b, Naif1, ENSMUSG00000085397, Gm13584, ENSMUSG00000085201, ENSMUSG00000098566, Acvr2a, Rbm43, Gm38236, Dync1i2, Nfe2l2, Harbi1, Atg13, A930018P22Rik, Tmem62, Myef2, Cops2,
Ralgapa2, Sdcbp2, Dynlrb1, Cdh22, Polr3k, ENSMUSG00000088004, Fabp9, Gm37389, Lrrcc1, Mynn, Afg2a, Nudt6, Lekr1, Ctso, Asic5, Mef2d, Ubqln4, Atp8b2, S100a10, Vps45, Gm42819, ENSMUSG00000106227, ENSMUSG00000105355, Cenpe, Otud6b,
ENSMUSG00000084408, Bach2os, Coro2a, Alg2, Sec61b, ENSMUSG00000088367, Pgm1, Tut4, Mast2, Rps8, Gm26330, Snord55, Zfp362, Ak2, Spocd1, ENSMUSG00000083368, Gm12981, Ahdc1, Man1c1, Tmem50a, Fbxo44, Fbxo2, Gm42686, Rgs12, Rab28,
Med28, 9130230L23Rik, Zfp605, Rab35, 1110006O24Rik, Ift81, Atp6v0a2, Stx2, Hspb1, Lrch4, Micall2, Mir7039, N4bp2l1, Nxph1, Gm15473, Mir129-1, Agbl3, Cbx3, 0610030E20Rik, Gm32591, Gm43890, ENSMUSG00000093162, ENSMUSG00000084582, Gm20705, Gm44439,
Mbd4, Ift122, Bcl2l13, Foxj2, Gm44132, Mrpl51, Rad51ap1, Itfg2, ENSMUSG00000098359, Klra17, Smco3, Eps8, Ccdc91, ENSMUSG00000072660, Cnot3, Leng8, D030047H15Rik, Zfp324, Dmac2, Supt5, Paf1, Med29, Gm44662, Pepd, ENSMUSG00000109602,
ENSMUSG00000003271, Aen, Tlnrd1, Inppl1, ENSMUSG00000086414, Dcun1d3, Arhgap17, Il27, Fbxl19, Uros, Bccip, Hras, Lrrc56, Pidd1, Arhgef18, Atp11a, BB014433, Vdac3, Ank1, Gins4, Cdkn2aip, Lpl, Ifi30, ENSMUSG00000110575, Slc27a1,
Tpm4, Nr3c2, Zfp827, Smarca5, Gadd45gip1, Dnaja2, Nae1, Ca7, Zfp90, Cdk10, Gm47079, Matcap2, Dpagt1, Usp28, Ttc12, Ulk3, ENSMUSG00000103486, Anxa2, Gclc, ENSMUSG00000065037, Nicn1, Uqcrc1, Rp31-ps19, 4930520O04Rik, Dync1li1,
Slc22a14, Ppp2r3d, Pqbp1, Timm17b, ENSMUSG00000085314, Gm14902, Foxo4, Rps4x, Rlim, Trmt2b, Col4a5, Gm8534, ENSMUSG00000055109, Tram1, Gm20587, Cnnm4, Tbc1d8, Gm23126, Acsl3, Utp14b, Gpr35, 1810006J02Rik, Il10, Adipor1, Gm37045,
Fam20b, Gorab, Tiprl, Vsig8, Or6k6, Gm37069, B230208H11Rik, Fuca2, Hint3, Ak9, ENSMUSG00000112843, Smpdl3a, Adarb1, Gm47992, Tmem259, ENSMUSG00000095615, Klf16, Gna11, Cry1, Ccdc38, ENSMUSG00000111923, Hmga2, ENSMUSG00000087163, Gm12057, Vrk2,
Ubtd2, Kcnip1, Fnip1, Mir5100, Elac2, Ctc1, Cyb5d1, Txndc17, 4933427D14Rik, Gm57849, Dbil5, Gemin4, Cct6b, Zfp830, AA465934, Ints2, Slc35b1, Gm29477, Hoxb6, Stard3, Rab5c, ENSMUSG00000065251, Tanc2, Smurf2, ENSMUSG00000099125,
Mrpl58, ENSMUSG00000093264, Ptrhd1, Cyria, Lpin1, Gm49326, Egln3, Klhdc1, Fut8, ENSMUSG00000112150, Gm47748, Gm20702, Serpina3i, Coa8, Bag5, 5033406O09Rik, Pld4, Cdca4, Brf1, Zmynd11, Zkscan4, H4c2, ENSMUSG00000075029, Cdyl, ENSMUSG00000080454,
ENSMUSG00000076246, Zfp935, Platr25, ENSMUSG00000102282, Zfp708, Scamp1, Tnpo1, Gm35215, Gm47851, Lrrc70, Mir449c, Cdc20b, Paip1, Pofut4, Atg14, ENSMUSG00000106481, Psme1, Rnf31, Zmym2, Phf11a, 9930012K11Rik, Bmp1, Esd, Gm48931, Tpt1,
Gm4285, Dnajc21, 9430069I07Rik, Gm22488, ENSMUSG00000098308, Phf20l1, Adck5, Eif3d, Pdgfb, Gm49435, Mcat, Gm49437, ENSMUSG00000116506, Gm49449, Cers5, ENSMUSG00000037438, ENSMUSG00000100084, Gm49492, ENSMUSG00000089207, Cep20, Ccdc116, Ydjc, Rimbp3, Septin5, Cdc45,
Ufd1, Cyp2ab1, Ap2m1, Gm49582, Mrps6, Slc5a3, Gm49711, Pigp, Ttc3, ENSMUSG00000023795, Gm5165, Zfp948, 6330415G19Rik, Amdhd2, Tsc2, Nthl1, Clcn7, Fam234a, Nudt3, Anks1, Cdkn1a, Rnf8, ENSMUSG00000098374, ENSMUSG00000117376, ENSMUSG00000086534,
Zfp101, H2-Aa, Gm20461, Lsm2, ENSMUSG00000073415, H2-Q5, Vegfa, Klhdc3, Mrps10, Dus3l, Adgre1, Tmem232, Memo1, Dhx57, Morn2, Pkdcc, Rhoq, Mir1893, Gm28529, ENSMUSG00000091561, ENSMUSG00000097413, Pcdhgc3, Csnk1a1, ENSMUSG00000118004, 4930445N18Rik,
Mrpl11, Yif1a, Fosl1, Rnaseh2c, Otub1, Atl3, Tmem109, ENSMUSG00000099757, 2410080I02Rik, Ak3, Rrp12, Nolc1, 2310034G01Rik, Wbp1l, Gm19557, Smc3, Gm50402, Tcf7l2, Rbm17, Hnmt, Inpp5e, Tsc1, Spout1, Lrsam1, Zbtb43,
ENSMUSG00000083533, Cytip, E030042O20Rik, Plcb2, Ndufaf1, ENSMUSG00000105465, Astl, Mtln, ENSMUSG00000087528, Crls1, Gm14104, Gm11759, 3300002I08Rik, Tspyl3, 2310005A03Rik, Snhg17, Mafb, Gm17806, Fabp12, Cyp7b1, Exosc9, Gm38000, Ufm1, ENSMUSG00000105226, Tiparp,
Pdgfc, Mir7011, 1500004A13Rik, Hax1, Gm19710, Mtmr11, H2ac20, Gm42743, Gm20628, H2bc18, Gbp7, 4930555A03Rik, Tmem68, Tgs1, Topors, Aldh1b1, Nfia, Ssbp3, Nasp, Urod, Hectd3, Hyi, Trit1, Eya3, Usp48,
Atp13a2, Dnajc16, Tnfrsf25, Napepld, Cdk5, Afap1, Nsun7, 4930425K10Rik, Rest, Gm42602, Gm42601, Klhl8, Gbp8, Gbp4, Mtf2, Iscu, Vsig10, ENSMUSG00000072688, Fbxo21, ENSMUSG00000088085, Ptpn11, Gm42020, Sfswap, ENSMUSG00000104873, Gtf2ird2,
Lrwd1, Alkbh4, ENSMUSG00000090873, 6330418K02Rik, Pdgfa, Mafk, Kpna7, Gm20619, Mdfic, Cav1, Rncr4, Cnot4, Mkrn1, Gm10244, Tas2r108, Trbv1, Gm38276, Zfp746, Gpnmb, Mindy4, Pcyox1, Gm44123, Wnt5b, Gm26826, Gm15987,
Ube2s, ENSMUSG00000089636, Gm23099, Gm45167, Tgfb1, Sertad1, Eid2b, Zbtb32, Tbc1d17, Fancf, Asb7, Chaserr, Fah, Tmem126b, Xrra1, Spcs2, Kcne3, Kif22, Fus, Rusf1, Fuom, Cracr2b, Trappc5, Gm45231, Smim19,
Slc20a2, Plpp5, Gm45411, Tmem221, Mir6769b, Rab8a, Gm16091, Sin3b, Gm45602, Nacc1, Nup93, Herpud1, Csnk2a2, Thap11, Cdyl2, Gm45747, Fsaf1, Gnpat, Nrp1, Mir1903, Jrkl, Dock6, D630033O11Rik, Rnf26, Gm26737,
Gm49380, Scn2b, Ireb2, Cd276, Nptn, Glce, Mir5133, Snx1, Hmgn3, Gm29054, 9330159M07Rik, Gm26611, Tfdp2, Acp3, Traip, Amigo3, Prkar2a, Elp6, Slc25a38, Cybb, Rpgr, Bcor, Ndufa1, Rnf113a1, Mir223,
Gnl3l, Kdm5c, Rs1, Eya1, Rpl7, Ube2w, Gm37127, Snord89, Mrps9, Nck2, Mob4, Plcl1, ENSMUSG00000089093, Gm26287, Abi2, Fzd5, Plekhm3, Pikfyve, Cab39, Itm2c, 1700067G17Rik, Ube2f, Ctse, Gm22489, Selp,
Mndal, Gm38293, Lbr, Mtarc1, Rab3gap2, ENSMUSG00000094131, Nup43, Echdc1, ENSMUSG00000110830, Rwdd1, Gtf3c6, ENSMUSG00000065870, Snord3a, Fig4, Cep57l1, Smarcb1, Gatd3a, Tpgs1, Abhd17a, Gm29093, ENSMUSG00000090230, ENSMUSG00000112326, Rtcb, Fgd6, Vezt,
Gm49628, Naca, Drg1, Ppia, ENSMUSG00000068314, Sptbn1, Gm24198, Ccdc69, ENSMUSG00000087347, Arf1, Rai1, Llgl1, Kctd11, Gps2, Ctns, Shpk, Zfp207, E230016K23Rik, Nme2, Gm11532, Gm12348, Coa3, Cntd1, Rnd2, ENSMUSG00000064702,
Lsm12, Grn, Arhgap27os3, Tex2, Slc39a11, Cd300c2, Trim65, Lgals3bp, Taf1b, Tmem18, Arl4a, Gm10465, ENSMUSG00000113228, Rps29, ENSMUSG00000099021, ENSMUSG00000105788, ENSMUSG00000106279, L2hgdh, Dmac2l, Sav1, Psma3, Six4, Gm17194, Rdh11, Entpd5,
Bbof1, Rnf113a2, Flvcr2, Gm47439, Galc, Gm10433, Gm48296, ENSMUSG00000113361, ENSMUSG00000097081, Eif5, 9230104M06Rik, Cdca7l, Akr1c13, Sfrp4, Nkapl, H2bc12, H2ac12, ENSMUSG00000104608, Rreb1, Eef1e1, Cenpp, Nol8, Tspan17, Cetn3, ENSMUSG00000097793,
Adamts6, Depdc1b, ENSMUSG00000090358, ENSMUSG00000114656, Ppp3cb, 1810062O18Rik, Anxa11, Gnpnat1, Rem2, Zdhhc20, Cab39l, Setdb2, ENSMUSG00000114618, Il7r, ENSMUSG00000115641, Ntaq1, 4933427E11Rik, Jrk, Tab1, Tob2, Gm49476, Pus7l, Irak4, Pde1b, Mettl22,
ENSMUSG00000087556, Dgkg, Gm49631, Cct8, B130034C11Rik, ENSMUSG00000116838, Dynlt1a, Zfp677, Spsb3, Ift140, Cramp1, Kifc5b, Bak1, Fance, Trp53cor1, Slc37a1, Zfp414, BC051226, Pex39, Ypel5, Srbd1, Bin1, Lrrtm2, Gm38182, Lipg,
Tigd3, Zng1, Gm47773, R3hcc1l, ENSMUSG00000043623, Fam204a, Suv39h2, ENSMUSG00000103321, Surf2, Surf1, Miga2, Ppp6c, Cwc22, Clp1, Eif3m, Gchfr, Rpap1, Map1a, Hypk, Serinc4, Jag1, Chmp4b, Spag4, Rbl1, Tcea2,
Prkci, Bltp1, Fdps, Gm23723, Gm43712, H2bc21, Gphr, Gja5, Gm10964, Gstm6, Odf2l, Gm24337, Rgp1, Glipr2, Xpa, Lpar1, Dnajc25, ENSMUSG00000092345, ENSMUSG00000073843, Wdr31, Gm49890, Alg6, Map7d1, Sfpq, Pef1,
Nr0b2, Gm13059, Mad2l2, Gm13065, A430005L14Rik, Gm42676, Tomm7, Gm43659, Mrpl33, Smim20, Grxcr1, Usp46, Srp72, Areg, ENSMUSG00000106438, Tgfbr3, Gm26692, ENSMUSG00000105421, Galnt9, Dynll1, ENSMUSG00000086368, Cox6a1, ENSMUSG00000107288, ENSMUSG00000086849, Cit,
Gm37028, ENSMUSG00000087336, ENSMUSG00000106237, ENSMUSG00000029720, ENSMUSG00000104845, Gm43597, Lsm8, ENSMUSG00000106874, Bpgm, Casp2, Zfp862-ps, A430010J10Rik, Paip2b, Sfxn5, Suclg2, Gm20696, Eif4e3, Bid, Ncapd2, Foxm1, Tm7sf3, Leng1, Qpctl, Snrpd2, Vasp,
Cox6b1, Uri1, Arrdc4, Ticrr, Fzd4, Gm15416, Rab6a, Dennd5a, Gm23100, Ldaf1, ENSMUSG00000109445, ENSMUSG00000110115, Utf1, ENSMUSG00000096957, Cul4a, Pcid2, Mcph1, Pomk, Gm16192, Lpar2, Dda1, Zfp961, Smad1, Samd1, Orc6,
Itfg1, Phkb, Tppp3, 1700030J22Rik, Cmip, Cotl1, Mir7687, Clmb, Aprt, Gm45894, Def8, Alkbh8, Eif3g, Mir199a-1, Gm47238, ENSMUSG00000110773, Gm47964, Gm47197, Plet1, Prmt2ip, Scamp2, Adam10, ENSMUSG00000098888, Phip, Gm37307,
Alas1, Tusc2, Slc25a20, Scap, Stt3b, Azi2, Gm34425, Ebp, Ndufb11, Rbm10, Wdr44, C1galt1c1, Nono, Gprasp1, Armcx5, Ammecr1, Gm8199, Gm37277, Sdhaf4, ENSMUSG00000102495, Tmem131, Tex30, Lancl1, Tns1, Rufy4,
Serpine2, Ugt1a6b, Ndufa10, Chit1, ENSMUSG00000103152, Cdc73, Olfml2b, Pcp4l1, Ephx1, Gm37542, Vash2, Gm10516, Esr1, Fbxo5, ENSMUSG00000097739, Stx7, Arg1, ENSMUSG00000112758, Cenpw, ENSMUSG00000112212, Cep85l, Gm47641, Sar1a, ENSMUSG00000112581, Srgn,
ENSMUSG00000052426, Cabin1, Gm49325, Gm29684, Coq10a, Ormdl2, Sarnp, ENSMUSG00000118486, Mrps24, Ube2d-ps, Sec61g, Cep68, Wdpcp, Mdh1, Gm12187, Mprip, Flcn, ENSMUSG00000087249, Dhrs7b, Zbtb4, Arrb2, Gm12316, Tlcd2, Dhrs13, Tmem97,
Suz12, Mmp28, Mrm1, Gm22534, Luc7l3, Rpl19, Med24, Cdc6, Jup, Naglu, Gga3, Mrps7, Gm11774, Ogfod3, Hexd, Foxk2, Wdr35, Rock2, Ralgapa1, ENSMUSG00000046747, ENSMUSG00000092949, Fkbp3, Dhrs7, Arg2, Med6,
Isca2, Npc2, Gm47863, Ttll5, Erg28, Gm47650, Gm48776, Uqcrfs1, F13a1, Gm47061, Gm48623, Thoc3, Zfp346, Idnk, Gm48295, Cdk20, ENSMUSG00000113696, Slc71a2, Msh3, Rgs7bp, Thoc7, Comtd1, A430057M04Rik, Gm50467, Uqcc5,
Glud1, Shld2, Wapl, ENSMUSG00000115007, Fbxo34, Ttc5, 4931414P19Rik, 2410022M11Rik, Esco2, Ank, Gm34529, Gm49212, Gm10863, Tomm22, Dnal4, L3mbtl2, Polr3h, Tspo, Ttc38, Rapgef3os1, Kmt2d, Spats2, Gm25897, ENSMUSG00000106412, Zfp597,
2610318N02Rik, Mir130b, Mir301b, Gm49601, Iqcg, Rpl35a, Zfp654, Hemk2, Gm49617, Mx2, 1700010I14Rik, Pdcd2, Fpr2, Fpr3, Atp6v0c, Tbc1d24, Ccnf, Nubp2, Chtf18, Rpusd1, Haghl, Ggnbp1, Cyp4f16, Fkbpl, Vars1,
Gm22589, Gm41611, Dpy30, Cdkl4, Usp14, Impact, Rnf138, Yipf5, Csnk1g3, Gm20544, Ctif, Atp5f1a, Mus81, Tmem223, Fth1, Ms4a4a, Psat1, Gm17068, Sgms1os1, Ffar4, Bloc1s2, Kazald1, Sufu, Gm13291, Spag6,
4930447M23Rik, Msrb2, Il36g, Gm13459, Nrarp, Gpsm1, Cfap77, Asb6, ENSMUSG00000099117, Gm13565, Ttc21b, ENSMUSG00000085439, Sp3os, Alkbh3, Abtb2, Ivd, Shc4, Chchd5, Nxt1, Map1lc3a, Snx21, Znfx1, Zfas1, ENSMUSG00000098430, Gm14325,
Zfand1, E2f5, ENSMUSG00000082766, Sec62, ENSMUSG00000097786, Spry1, 1700017G19Rik, Gm37199, Maml3, Foxo1, 1110032F04Rik, Tmem144, Naxe, Krtcap2, Ilf2, Selenbp1, Ensa, H2ac19, ENSMUSG00000106587, Pde4dip, Ovgp1, Eps8l3, Slc25a24, Col25a1, Adh5,
ENSMUSG00000105698, Acadm, ENSMUSG00000085558, Cfap418, ENSMUSG00000106355, Ggh, Tnfsf8, Usp1, Slc35d1, Mir6398, Snora16a, Snhg12, ENSMUSG00000105911, ENSMUSG00000081838, Tmem201, Spsb1, Gm9768, Nphp4, Tprg1l, Akap9, Tmub1, ENSMUSG00000105858, Lmbr1, ENSMUSG00000097561, Agbl5,
Mrfap1, Tbc1d19, Wdr19, ENSMUSG00000072852, Hopx, Ereg, Gm19610, Zfp1007, Gm42778, Gm43335, Mir7028, Ncor2, Mettl27, Baz1b, Gm38082, Pop7, 9130604C24Rik, Agfg2, Cnpy4, Taf6, Mad1l1, Gna12, Gm43378, Slc46a3, Gm15408,
ENSMUSG00000098525, Gm32479, Creb5, Gm23346, Stambp, Setmar, Gm43964, Gm26982, Apobec1, Tpi1, Cracr2a, ENSMUSG00000097675, Arhgdib, ENSMUSG00000107985, Zfp580, Zfp418, Trim28, ENSMUSG00000087915, Inafm1, Ccdc8, Sbsn, Cd22, Kcna7, Cyth2, Gm45444,
Gm5331, ENSMUSG00000109203, Ankrd42, Gm37008, Coa4, Adm, Eif4g2, Btbd10, Gm44745, Gm22809, Rgs10, Gm10575, Mrpl23, Tnfrsf22, ENSMUSG00000073778, Ubxn8, Gm9951, Hmgb2, Hpf1, ENSMUSG00000110157, Slc25a42, Slc10a7, Rbmxl1, Rnf150, Dcaf15,
Prdx2, Thsd8, Junb, Heatr3, ENSMUSG00000055968, Mir7071, Mt1, Nlrc5, ENSMUSG00000064494, ENSMUSG00000084808, Gse1, Banp, Gm27011, Zfp1006, Prdm10, 4930517E14Rik, Gm35177, C2cd2l, Gm47204, Gm24166, Mpi, Stoml1, Dis3l, Gm18587, Mto1,
Gm17324, ENSMUSG00000101615, ENSMUSG00000100522, Gm28586, Dusp7, Abhd14b, Tcta, Gm2415, Gm47128, Tcaim, Slc9a7, Hprt1, Mamld1, F8a, Tafazzin, ENSMUSG00000098262, 5530601H04Rik, Slc25a53, Atg4a, Fancb, Mospd2, Gemin8, Tlr8, Ndufb3, Hycc2,
ENSMUSG00000094050, Ap1s3, Gm38062, Gigyf2, D2hgdh, Slc45a3, Gm29103, Rabif, Gm37552, Gm37101, Gm28286, Mgst3, Cd244a, Slamf6, Or6k14, D730003I15Rik, Gm37055, ENSMUSG00000096790, Raet1e, Raet1d, ENSMUSG00000085666, Asf1a, Derl3, Lss, Cdc34,
Stk11, Uqcr11, Tcf3, Btbd2, Zfp873, Gm25657, Elk3, Meis1, ENSMUSG00000077621, Sar1b, Trim58, Gucy2e, Kcnab3, Naa38, Spns3, Cluh, Dhrs13os, Rab11fip4os2, Tmem132e, ENSMUSG00000096205, ENSMUSG00000098943, ENSMUSG00000105025, ENSMUSG00000098641, ENSMUSG00000104896, Acsf2,
Mllt6, Fbxo47, Gm11630, 1700003D09Rik, Klhl11, Dhx58, Psmc3ip, Rpl27, ENSMUSG00000065767, Hdac5, Mir8101, Dcakd, Icam2, Pitpnc1, Helz, ENSMUSG00000059706, P4hb, Alyref, Anapc11, Aspscr1, Gps1, Rfng, Laptm4a, Klf11, Ccdc71l,
Pigh, Papln, Snw1, Gm47662, Gm47754, Mak, Tmem170b, Ptdss1, Mterf3, Ice1, Ndufs6, Gm47469, Gm46430, A630019I02Rik, Mast4, Ube2e2, Slmap, Glt8d1, Spcs1, Ccser2, Or10g1b, Psmb5, Dhrs4, Cdadc1, Gm37820,
Ebf2, Akap11, Tdrd3, Klf5, Card6, C9, Eif3h, Adsl, Xpnpep3, St13, Poldip3, Rnu12, Rabl2, Hdac7, Copz1, Dexi, Nde1, Sdf2l1, Crkl, Gm4521, Cd80, Gtpbp8, Cpox, Cggbp1, Gm15966,
Itsn1, Cryzl1, Cbr1, Msrb1, Crebrf, Gm49741, Gm26885, Hsd17b8, Ehmt2, Clic1, H2-Q6, ENSMUSG00000092457, H2-M6-ps, Plcl2, Zfp119a, Hdgfl2, Safb2, Safb, Srd5a2, Cox7a2l, Mta3, ENSMUSG00000117393, Zfp397, Sap130, Matr3,
Ythdc2, Lox, Iigp1, ENSMUSG00000097324, Gm17943, Acaa2, Ptgr3, Aldh3b1, Ehbp1l1, Atg2a, Uqcc3, Lrrc10b, Pum3, Hectd2, A330032B11Rik, Trim8, As3mt, Nanos1, Il2ra, Cacnb2, Tubb4b, ENSMUSG00000083043, Cacfd1, Rapgef1, Exosc2,
Bbln, St6galnac4, Mrrf, Rbm18, Gm13632, Itga6, Btbd18, Ptprj, Slc12a6, Spred1, Knstrn, Mapda, Lcmt2, Gatm, Ttl, Slc4a11, Rrbp1, Snord17, 6820408C15Rik, Zcchc3, Acss2, Gss, ENSMUSG00000085010, Lbp, Snai1,
Zfp64, Vapb, Gm14326, Taf4, 4921531C22Rik, Osbpl2, Dnajc5, Ccdc39, Fxr1, Gm43077, 2400006E01Rik, Siah2, 4930593A02Rik, B430305J03Rik, Slc33a1, Bcan, Adar, Arnt, ENSMUSG00000105610, Ankrd35, ENSMUSG00000105509, Egf, H2az1, ENSMUSG00000105676, Selenof,
Hs2st1, 1810013D15Rik, Cth, Tmem67, 4930509K18Rik, Kif24, Nudt2, Dnajb5, Smc2, Smc2os, Kdm4c, ENSMUSG00000085482, Klhl9, Gm26566, ENSMUSG00000054351, Usp24, Slc2a1, Cdca8, Airim, Meaf6, Gm12932, Thrap3, Psmb2, Themis2, Asap3,
Luzp1, Kif17, Pex10, Ints11, Cptp, Cd36, Gm29254, Rsbn1l, 5031425E22Rik, Yes1, Fgfr3, Fam193a, ENSMUSG00000087541, ENSMUSG00000106783, Tpst2, 2210016L21Rik, Hectd4, Aldh2, Gm42879, Gm38102, Ogfod2, ENSMUSG00000085433, Gm42731, Rasa4, Card11,
Gng11, Chchd3, Gm1401, Trbv24, Zfp775, Igf2bp3, Tra2a, Hoxa3, Gm28308, Pyurf, ENSMUSG00000104819, Rmnd5a, Rnf103, Mrpl53, ENSMUSG00000087578, ENSMUSG00000072950, Spr-ps1, Alms1, Dusp11, 4930553P18Rik, Nr2c2, Tatdn2, Tmem40, Zfp422, Cecr2,
M6pr, Clec4a2, Klrb1c, Ybx3, Ppp6r1, ENSMUSG00000098900, ENSMUSG00000110105, Zfp128, Gm45508, Ccdc61, Trappc6a, Bloc1s3, Prx, Kcnk6, Yif1b, Dpf1, Zfp940, Gm26554, 1700020L13Rik, Wdr62, Gm44836, Gpatch1, Gys1, Ruvbl2, Pak1,
Thumpd1, Eef2k, Rnf40, Cfap119, Zfp629, Bub3, Edrf1, Rassf7, Ifitm10, Zfp358, Slc9d1, Dcun1d2, Rasa3, Mrps31, Gm45453, Gpat4, ENSMUSG00000103925, Gm20422, Pbx4, Isyna1, Arrdc2, Ocel1, Ranbp10, Vps4a, Gm16208,
Zfp821, ENSMUSG00000090217, Mphosph6, ENSMUSG00000074065, Galnt2, Arv1, Sesn3, Gm25861, Gm25346, Or8g2, H2ax, ENSMUSG00000105072, Gm48853, Zw10, ENSMUSG00000105991, ENSMUSG00000087801, Idh3a, Rcn2, Cox5a, Smad3, Gm36033, Rora, Cgnl1, Gm22830, Gm26082,
Gk5, ENSMUSG00000056418, ENSMUSG00000102097, Stag1, Gm33564, Rad54l2, 6430571L13Rik, Zmynd10, Gpd1l, Snrk, Tmem158, Gpr82, Cdk16, Slc25a43, Aifm1, Rab33a, Rpl10, Gm14846, Klhl15, Armcx1, Rbm41, Nxt2, Phka2, Dst, Mrpl30,
Mitd1, Slc67a2, ENSMUSG00000101395, Gls, ENSMUSG00000098850, Ttll4, Fbxo36, Arl4c, Farp2, Gm37084, Fam72a, Tmem9, Arpc5, 4930452N14Rik, 4930532M18Rik, Dusp12, Gm26620, Dedd, Slamf1, Nek2, Gm38037, Utp25, Ipcef1, Mtfr2, Rnf217,
Slc60a2a, Afg1l, Gm35154, Hnrnph3, Pbld2, Tmem26, Gstt3, Gm20441, Wdr18, Cirbp, Pip5k1c, Plxnc1, Tspan31, A730063M14Rik, Pip4k2c, Erbb3, Tcn2, Rab1a, Cfap36, Cyfip2, Gm12185, Rmnd5b, P4ha2, Faxdc2, Gm12258,
Tmem11, Tmem107, Mpdu1, Gm12320, P2rx1, Haspin, Cdk5r1, Fam117a, Plekhh3, Slc25a39, Ccdc43, Tlk2, ENSMUSG00000086733, Map2k6, ENSMUSG00000085985, Nat9, Slc38a12, Llgl2, Timp2, Tepsin, Ndufaf8, Rab10, Dnajc27, Rhob, Hpcal1,
Dld, F730043M19Rik, Crppa, ENSMUSG00000091007, ENSMUSG00000064489, ENSMUSG00000064663, Srp54c, Gm2446, Gm22973, Mgat2, Rpl36al, Gm29361, Dnal1, ENSMUSG00000113102, Ifi27l2a, ENSMUSG00000101862, ENSMUSG00000021908, Akr1c12, Chrm3, Gm47884, B230303A05Rik, H3c11, Ly86, Dtnbp1, Nhlrc1,
Fam193b, Klhl3, Golm1, Zfp85, Sdha, Ccdc127, Tmem167, Xrcc4, Hmgcr, Ercc8, Ndufaf2, Ncf2-rs, Mrps30, ENSMUSG00000097411, Kat6b, Itih1, Gm49029, Cgrrf1, ENSMUSG00000061510, ENSMUSG00000115571, ENSMUSG00000105090, ENSMUSG00000096030, Zmym5, Ctsb, R3hcc1,
Ttc33, ENSMUSG00000087532, Gm49093, ENSMUSG00000115151, Rida, Pop1, Rnf139, Gm49356, Ccdc166, Rpl8, Kansl2, Gm16537, Tarbp2, Atf7, Tfap4, Socs1, Cpped1, Mapk1, Zdhhc8, Dvl3, Gm16618, Senp2, 4932412D23Rik, Cblb, A630089N07Rik,
Zfp983, ENSMUSG00000117070, 9530082P21Rik, Srrm2, Prss27, Rps10, ENSMUSG00000087387, Gm49804, Ilrun, Srsf3, Gm16196, ENSMUSG00000093323, Wiz, ENSMUSG00000084600, B3galt4, Tap1, Psmb9, Ly6g6e, Flot1, Ppp1r10, Rpp21, Sgo1, Gm49871, ENSMUSG00000117628, 0610012D04Rik,
Arhgap12, Wdr33, Cdc23, Zfp608, Gm4221, ENSMUSG00000088689, Gm23119, Chka, Rad9a, Gm30082, Rbm4b, Rin1, Gm37376, Gm50198, Dnajc4, Or5b24, Il33, Atad1, Ifit1, Ifit1bl2, Fra10ac1, Cwf19l1, Npm3, Gm15491, ENSMUSG00000075525,
Mllt10, Mymk, Brd3, Ntmt1, Pdcl, Strbp, Baz2b, Cerkl, Nckap1, Ypel4, Slc43a3, Caprin1, Vps39, Stard9, Eid1, Zfp133-ps, Napb, ENSMUSG00000089898, Tm9sf4, ENSMUSG00000083732, Trpc4ap, Cpne1, Rbm12, Gm28036, Dhx35,
Prelid3b, Phc3, Zfp267, Pgrmc2, Arhgef11, ENSMUSG00000093230, Gm3764, Smg5, Hcn3, Slc50a1, Mindy1, H3c13, Slc16a1, ENSMUSG00000106426, Gm12523, Gm19391, Fam241a, Kyat3, Znhit6, Bpnt2, Ttpa, Rpp25l, Sigmar1, Il11ra1, Zfp462,
Tle1, Cntln, Cdkn2a, ENSMUSG00000085377, E130102H24Rik, Ttc4, ENSMUSG00000028700, ENSMUSG00000094405, Bsdc1, Sdc3, Cnr2, Casp9, Gm13067, Camta1, Gm13133, Fndc10, Ptpn12, Agap3, ENSMUSG00000104190, Nub1, Galnt11, Slc5a6, Atraid, Gpn1, AI839979,
Gm43456, Bst1, ENSMUSG00000106768, Gm43790, ENSMUSG00000088075, Fgfrl1, Ficd, Oasl2, Triap1, Gatc, Rph3a, Acad12, Fam216a, Gpn3, Rnf34, Tmed2, Mrps17, Hip1, ENSMUSG00000092402, Mcm7, Tfpi2, Mios, Met, Nup205, Klrg2,
Adck2, Hnrnpa2b1, ENSMUSG00000085412, Nod1, Gm43893, Immt, Gm44771, Tex261, Rab11fip5, Zxdc, Uba3, Gm43935, ENSMUSG00000093105, Pex26, Akap3, Lrp6, Fam234b, Klhl42, Caprin2, Resf1, Gm15929, Zfp329, Kptn, Slc1a5, Zfp93,
Hipk4, Pak4, Alkbh6, Rbm42, Bcat2, Tmem143, Syngr4, Gm15880, Gm18943, Trim30d, Bmal1, Xylt1, Smg1, 4930583K01Rik, Echs1, Mob2, Cd81, Coprs, Ckap2, Prag1, Gm10033, Rab3a, Babam1, Gtpbp3, Bst2,
Asf1b, Gm10644, ENSMUSG00000110524, Dynlrb2, Chmp1a, Spata33, Gm32856, Fam76b, Qtrt1, Gm16853, A830035O19Rik, Alg9, Pstpip1, Islr2, Tmem202, ENSMUSG00000111232, Map2k5, Gm2553, Xrn1, ENSMUSG00000097777, Gmppb, Crtap, Gm16295, Ccr9, Slc6a20a,
Gm17200, Prickle3, Xk, Renbp, Atrx, Timm8a1, Btk, Alg13, Maged2, Eif2s3y, Pcmtd1, Stau2, Prim2, 1700001G17Rik, Gm38157, Kansl3, Gm37909, Stk17b, Mpp4, Gm18829, Gm28818, Mrpl44, Psmd1, B3gnt7, Gm28626,
Gm37447, Gm15374, Mroh2a, Ing5, Tmem177, Yod1, Rbbp5, 6030442K20Rik, Ppp1r15b, Gm26616, Gm26930, Gm37423, Gm26685, Gm18407, Or10aa3, Gm15423, Pycr2, Gm38161, Mir29c, Gm21321, Gm31992, Cd164, Gm36750, Gm48074, Gm31763,
Gm32255, Ccdc6, ENSMUSG00000112641, ENSMUSG00000064317, ENSMUSG00000111897, Pwwp3a, Mbd3, Oaz1, Slc39a3, Eef2, Kitl, Slc35e3, Gm38289, Gm50454, Cdk4, Gm31793, Pik3ip1, Gm12592, Smtn, Ccdc117, Zpbp, C1d, Zcchc10, Kif3a, A430108G06Rik,
Slc36a1, Trim17, H2ac25, H2bc26, ENSMUSG00000106175, Trim11, 2310058D17Rik, Ulk2, Adora2b, Ubb, Fbxw10, Atp2a3, Abr, Cpd, C030013C21Rik, Slfn8, Slfn1, Rasl10b, Acaca, Cltc, B230206L02Rik, Dlx4, Gm11521, ENSMUSG00000087117, Gm11631,
Ezh1, Gm11697, Abca8b, Nt5c, Gm25364, Fbf1, Tmc8, Pgs1, Ccdc40, Tbc1d16, Sirt7, Mir6936, ENSMUSG00000112829, Daam1, Hspa2, 4930426I24Rik, Zfyve1, Gstz1, Gtf2a1, Eml5, Hsp90aa1, 4930595D18Rik, Klc1, Akt1, Gm48079,
Itgb8, Gm28155, Ggps1, H2bc15, H4c18, ENSMUSG00000106440, Zfp184, Gm11280, H3c7, H4c6, Gm11338, Gm11382, Gm29458, Gm33195, Gm47816, Caml, Srd5a1, Nsun2, D030007L05Rik, ENSMUSG00000112964, Gm48133, Fcho2, Naip5, Slc30a5, Ankrd55,
Rft1, Ppp1r3e, Fhip2b, Rgcc, Mtrf1, Mycbp2, Prkaa1, Zfr, Fbxo32, Gm15943, Zfp572, Myc, Sack1h, Iqank1, Tonsl, Arhgap39, Troap, Gm34284, Mir193b, Fgd4, Med15, Ess2, Tango2, Gm49728, Gm29686,
ENSMUSG00000094020, Cep97, Nrip1, Btg3, App, ENSMUSG00000083226, T2, Gm6712, Zfp947, Mmp25, Mtch1, Ltb, Mir6973a, Tubb5, Mrps18b, Trem4, Rab31, Arhgef33, Gm10190, Msh2, Foxn2, Rmc1, Rnf125, Gm53048, Mbd2,
Cxxc1, Rhod, A930001C03Rik, Scyl1, Neat1, ENSMUSG00000098986, Sac3d1, Snx15, Ppp1r14b, Macrod1, Fads1, Tmem132a, Cemip2, Prkg1, Loxl4, ENSMUSG00000110210, Gata3un, Gm38257, Commd3, Gle1, Uck1, Dab2ip, Morn5, Ndufa8, Epc2,
Gm13708, Atf2, Mtch2, Hsd17b12, Cdin1, Gm13977, Fam98b, Thbs1, Gm13986, Gm28042, ENSMUSG00000087458, Jmjd7, Ncaph, Nop56, Gzf1, Rpn2, Mroh8, Pltp, Slc12a5, Slc13a3, Gm25878, Gmeb2, Zbtb46, Tpd52l2, Gm23592,
Fabp5, Gm43674, Gm42922, Hspa4l, Spart, Miso1, Syt11, ENSMUSG00000105204, Entrep3, Atxn7l2, Dbt, Gm43010, Dkk2, Dnai3, Penk, ENSMUSG00000085996, Pdp1, 1700123M08Rik, ENSMUSG00000078772, Shb, Nr4a3, Rad23b, Faf1, Mknk1, Fam167b,
Dhdds, Eif4g3, ENSMUSG00000097620, Tnfrsf1b, Mfn2, Eno1, Klhl21, ENSMUSG00000105800, ENSMUSG00000086528, Hgf, Hadha, Hadhb, Rbks, Fosl2, Man2b2, Gm42982, Pgcka1, Apbb2, Gm18593, Rufy3, Zfp326, Zfp932, ENSMUSG00000097863, 2900026A02Rik, Acad10,
Brap, Pptc7, Hip1r, Gm42838, Vkorc1l1, Ap4m1, Lfng, Actb, Aimp2, ENSMUSG00000079109, Trrap, Smurf1, Gm43563, Ptcd1, Cpsf4, Hmgb1, Impdh1, Gm17172, Tmem209, Ssmem1, Plxna4os1, Gm23231, Zfp467, ENSMUSG00000087670, Gm44130,
Polr1a, Ptcd3, ENSMUSG00000108185, Gm16433, Gm44154, Tulp3, Gm26770, Borcs5, ENSMUSG00000087852, Gm44086, Dennd5b, Zscan18, Gm45409, ENSMUSG00000108360, ENSMUSG00000109467, Nphs1os, Ffar2, Cep89, Faap24, Klk1b12-ps, Clns1a, Rsf1os2, Gm45187, Lipt2, Pgm2l1,
Gm45312, Art5, Rrm1, Trim12a, Gm15133, Nlrp10, Gm45153, Gm45155, Gm25579, Sgf29, 2510046G10Rik, Gm44729, Dhx32, Fank1, Inpp5a, Ccnd1, Map2k7, Gm49320, ENSMUSG00000107742, Vps36, Gm45267, Lonrf1, Spcs3, ENSMUSG00000110289, Kcnn1,
ENSMUSG00000020887, Use1, Fcho1, Tom1, Gm45822, Ndufb7, Brme1, Cc2d1a, Gm50464, Fbxw9, A230103J11Rik, Amfr, ENSMUSG00000097194, Setd6, Nqo1, Gan, Plcg2, Sdr42e1, ENSMUSG00000110494, Gm15684, Mmp1a, Shfl, Mir1900, Acad8, Thyn1
